# holo

Organism: Homo sapiens
Source: Harmonizome dataset GeneRIF Biological Term Annotations
Set type: biological term
Association: gene-biological term associations from literature-supported statements describing functions of genes
Measurement: association by literature curation

Genes (9):
CYP2C19, CYP3A4, FABP1, FABP6, FDX2, GLRX3, RBP2, SOD1, TF
